# Night blindness, congenital stationary

Organism: Homo sapiens
Source: DisGeNET, curated associations
Class: Congenital Abnormality

Associated genes (17):
- GRM6 (glutamate metabotropic receptor 6): score 0.80; CTD, GENOMICS_ENGLAND, ORPHANET; 1 papers
- TRPM1 (transient receptor potential cation channel subfamily M member 1): score 0.80; CTD, GENOMICS_ENGLAND, ORPHANET; 2 papers
- RHO (rhodopsin): score 0.80; CTD, GENOMICS_ENGLAND, ORPHANET; 2 papers
- GNAT1 (G protein subunit alpha transducin 1): score 0.73; CTD, GENOMICS_ENGLAND, ORPHANET; 2 papers
- PDE6B (phosphodiesterase 6B): score 0.72; CTD, GENOMICS_ENGLAND, ORPHANET; 1 papers
- SLC24A1 (solute carrier family 24 member 1): score 0.72; CTD, GENOMICS_ENGLAND, ORPHANET; 1 papers
- LRIT3 (leucine rich repeat, Ig-like and transmembrane domains 3): score 0.72; CTD, GENOMICS_ENGLAND, ORPHANET; 1 papers
- GPR179 (G protein-coupled receptor 179): score 0.72; CTD, GENOMICS_ENGLAND, ORPHANET; 2 papers
- SAG (S-antigen visual arrestin): score 0.71; CTD, GENOMICS_ENGLAND, ORPHANET; 2 papers
- CACNA1F (calcium voltage-gated channel subunit alpha1 F): score 0.70; CTD, GENOMICS_ENGLAND; 0 papers
- NYX (nyctalopin): score 0.70; CTD, GENOMICS_ENGLAND; 0 papers
- CABP4 (calcium binding protein 4): score 0.62; GENOMICS_ENGLAND, ORPHANET; 1 papers
- GNB3 (G protein subunit beta 3): score 0.51; CTD, ORPHANET; 1 papers
- CACNA2D4 (calcium voltage-gated channel auxiliary subunit alpha2delta 4): score 0.51; GENOMICS_ENGLAND, ORPHANET; 2 papers
- GRK1 (G protein-coupled receptor kinase 1): score 0.42; ORPHANET; 0 papers
- RDH5 (retinol dehydrogenase 5): score 0.31; GENOMICS_ENGLAND; 1 papers
- RBP4 (retinol binding protein 4): score 0.30; GENOMICS_ENGLAND; 0 papers

UMLS: C0339535
